GO term: negative regulation of filopodium assembly
Species: Bos taurus
Database: Gene Ontology annotations
Description: Any process that stops, prevents, or reduces the frequency, rate or extent of the assembly of a filopodium, a thin, stiff protrusion extended by the leading edge of a motile cell such as a crawling fibroblast or amoeba, or an axonal growth cone.
Identifier: GO:0051490
Synonyms: down regulation of filopodium formation; down-regulation of filopodium formation; downregulation of filopodium formation; negative regulation of filopodia biosynthesis; negative regulation of filopodia formation; negative regulation of filopodium formation
Parent terms: is a regulation of filopodium assembly; is a negative regulation of plasma membrane bounded cell projection assembly
Regulates: negatively regulates filopodium assembly
Aspect: biological process
Evidence codes: IEA electronic annotation

Genes annotated directly (1):
- PRKCD (protein kinase C delta): involved in, IEA
